deoxyribonuclease (pyrimidine dimer) activity
Mus musculus, Gene Ontology annotations

Catalysis of the endonucleolytic cleavage near pyrimidine dimers to products with 5'-phosphate.

Identifier: GO:0033892
Parent terms: is a DNA endonuclease activity; is a hydrolase activity, acting on ester bonds
Aspect: molecular function
Evidence codes: IEA electronic annotation; ISO sequence orthology; ISS sequence or structural similarity

Genes annotated directly (2):
- Apex1 (apurinic/apyrimidinic endonuclease 1): enables, IEA; ISO
- Dna2 (DNA replication helicase/nuclease 2): enables, ISS; IEA; ISO
